Organism: Homo sapiens
Source: DoRothEA, low-confidence levels D and E
Confidence scale: A (highest, curated) to E (lowest, predicted from motifs or co-expression)

Confidence E, negative mode of regulation (2):
- SPI1 (Spi-1 proto-oncogene)
- DSG4 (desmoglein 4)

Confidence E, positive mode of regulation (607):
AADACL2, ABAT, ABCC11, ABCD3, ABHD15, ACADM, ACSM4, ACSS2, ADAM30, ADAMTS19, ADAT3, ADGRG7, AFF3, AGR3, AHI1, AK3, AKR1C1, AKR1C2, AKR1D1, ALDH3B2, ALPI, AMELX, AMY1B, ANGPTL4, ANGPTL8,
ANKRD30A, ANO6, AP1B1, AP4E1, APBB2, APC, ARHGAP18, ARHGAP24, ARHGAP32, ARID1A, ARMCX3, ASB4, ASS1, ATOH1, ATOSB, ATP2C2, ATP6V0A4, AWAT2, B3GAT1, BAG6, BANF2, BARHL1, BARX2, BBS4, BCL9,
BMF, BNC2, BPIFA1, BPIFA3, BPIFC, BRD4, BRINP2, BTBD3, C16orf78, C1orf141, C1orf198, C1orf35, C1orf54, C1orf94, CALML5, CASP14, CC2D1A, CCDC185, CCER1, CCNJ, CCSAP, CD160, CD164L2, CDC14A, CDC50B,
CDH11, CDH4, CDK2AP1, CDON, CDSN, CELA2A, CELA2B, CEP126, CEP192, CFAP206, CFAP276, CFHR5, CFLAR, CHIA, CILK1, CIMIP1, CIMIP4, CLCN3, CLDN22, CLDN8, CLEC2A, CLLU1, CLOCK, CLPSL1, CNPY4,
CNTN5, COPS2, COPS5, COPS7A, COX7A2, CP, CPNE4, CPVL, CRB3, CREM, CRNN, CRTC2, CSN1S1, CSN3, CSNK1A1L, CST9L, CTLA4, CTNNA1, CTXN3, CUX2, CWC15, CYLC1, CYLC2, CYP2W1, CYP4F2,
CYP51A1, DAXX, DCD, DDI1, DDX42, DDX55, DEFB119, DEFB123, DEFB124, DHX16, DHX35, DICER1, DIP2B, DLST, DMD, DMRT1, DMRT3, DMXL2, DOCK6, DSG1, DST, DTHD1, DUSP13B, DUSP28, DUSP4,
EDEM1, EFCAB11, ELAPOR1, ELAVL4, EN1, EPHX4, EVX1, EYA1, F2RL3, FAM120B, FAM216B, FAM25A, FBXO33, FEZ2, FEZF2, FGF1, FGFBP2, FLG2, FMN2, FOXL2, FREM1, FSCB, FSHB, FUNDC1, FUT5,
FXR1, FYN, GABRA6, GALK1, GARIN3, GARIN5B, GARIN6, GAS1, GET3, GH2, GJA1, GLIPR1, GLRX2, GLUL, GOLGA6L7, GPAM, GPATCH8, GPR31, GPR35, GPR6, GPR87, GRB14, GRHL2, GRID2, GSTA3,
GSTZ1, GUCA2B, H3-5, H3C6, HAO1, HCRT, HEPHL1, HLA-DMA, HLA-DOB, HLTF, HOXA11, HOXA13, HOXA7, HOXA9, HOXB3, HOXB7, HOXB8, HOXC10, HOXC11, HOXC8, HOXC9, HOXD11, HOXD13, HOXD9, HS3ST4,
HSPA4L, HSPBAP1, HYCC2, IBTK, ID4, IGFL1, IL17RB, IL34, IL36G, IL36RN, IL5RA, INCENP, IQCF3, ISX, ITM2B, ITPR1, ITPR2, KANK1, KCNAB2, KCNC2, KCNJ5, KCNMB3, KDM3A, KDM7A, KHDC1,
KLHL27, KLK8, KLRC1, KPLCE, KRT1, KRT14, KRT2, KRT25, KRT31, KRT32, KRT33A, KRT33B, KRT34, KRT35, KRT38, KRT71, KRT73, KRT74, KRT75, KRT77, KRT82, KRT83, KRT85, KRTAP1-1, KRTAP1-3,
KRTAP1-5, KRTAP11-1, KRTAP3-1, KRTAP3-2, KRTAP3-3, KRTAP4-12, KRTAP4-6, KRTAP4-7, KRTAP4-8, KRTAP4-9, KRTAP8-1, KRTAP9-3, KRTAP9-4, KRTDAP, L3MBTL1, LAMA1, LCE1A, LCE1B, LCE1D, LCE1E, LCE1F, LCE2A, LCE2B, LCE2C, LCE2D,
LCE3D, LCE6A, LEMD3, LHX3, LIPA, LMBR1, LRRC10, LRRC39, LRRC49, LRRD1, LTF, LY6D, MAEL, MAOB, MAP3K13, MAP7D2, MARK2, MBD3, MBTPS2, MCF2L2, METTL15, METTL27, MICU3, MIMS1, MLLT1,
MOGS, MOV10L1, MPPED1, MROH2A, MS4A12, MSX2, MT4, MTMR10, MYH8, MYL12A, MYLK, MYO18A, MYOD1, MYOG, MYOZ2, NAP1L1, NBEAL2, NDUFAF4, NDUFB3, NEK9, NELL1, NEMP2, NFKB1, NKX2-5, NME9,
NOBOX, NOD1, NOX1, NOX5, NPHP4, NPIPB3, NPIPB5, NR0B1, NR1D2, NR2F1, NRDE2, NRG4, NUMB, NWD1, NXPE1, NXPH1, OGN, OR10A2, OR10H2, OR10H5, OR10X1, OR1S2, OR2A14, OR4K2, OR5AS1,
OR8S1, OTOP3, OTOS, OTUD6B, OTX2, OVGP1, OVOL2, PACRG, PADI1, PADI3, PAX3, PCBP3, PCDHA12, PCDHB10, PCDHGA8, PCF11, PCSK6, PDCL2, PDE1A, PDHA2, PFN2, PGAP2, PGGHG, PGLYRP3, PGLYRP4,
PHF8, PHIP, PIK3R1, PLA2G2F, PLA2G3, PLA2G6, PLAT, PLCZ1, PLEKHB2, PLOD3, PMCH, PNLIPRP3, POLB, POLR2G, POTEE, PPARA, PPARGC1A, PPP1R2C, PPP2R5C, PRKN, PRM3, PRR9, PSAPL1, PSG4, PSG5,
PSORS1C2, PTCH1, PTH, PTPRE, PUM3, QDPR, RABGAP1L, RAD9A, RALGPS1, RANBP9, RAP1A, RBM33, RBM41, RBM47, RCHY1, REEP1, RHBDL2, RNF144B, RNF181, RNF19A, RPGRIP1, RPRD2, RPTN, RTL9, RTN4,
S100A7, SAA2-SAA4, SACK1C, SAMD12, SARDH, SART3, SATB2, SBSN, SCAMP4, SCGB2A2, SCRN1, SEC16B, SEC24C, SEMG1, SEMG2, SERPINA11, SERPINA12, SERPINA7, SERPINB11, SERPINB12, SERPINB4, SERPINB5, SERPINB7, SETD5, SFTPC,
SHC1, SIM1, SIM2, SINHCAF, SIX6, SLC10A4, SLC13A2, SLC16A12, SLC17A6, SLC18A1, SLC22A6, SLC25A12, SLC25A16, SLC2A2, SLC35B3, SLC35F1, SLC38A1, SLC49A4, SLC5A1, SLC9A4, SLC9A6, SLC9B2, SLCO1A2, SLCO1B1, SLURP1,
SMARCB1, SMC4, SMR3B, SNTG1, SORBS1, SPACA1, SPACA7, SPATA31D1, SPMAP2, SPMIP9, SPON2, SPPL2C, SPRR2A, SPRR2B, SPRR2G, SPRR4, SPZ1, SRGN, SRM, SRRM4, SSH2, SST, STAC2, STATH, STMND1,
STX19, STX4, SVIP, SYT8, TAB3, TANC1, TANK, TBATA, TBC1D21, TBC1D4, TBPL1, TBX15, TDO2, TDP1, TFAP2B, THAP10, THAP8, THOC2, THOP1, TIAM1, TIAM2, TLR7, TM2D1, TMCC2, TMEM174,
TMOD3, TMPRSS11F, TNFSF14, TNRC6B, TOR3A, TP53I13, TPD52, TPPP2, TPTE2, TRAK1, TSLP, TTC5, TXNRD1, TYRP1, UBE2D3, UGGT1, UGT2A3, UGT2B10, UGT3A1, UNC93A, UNCX, USP43, VAV3, VEPH1, VIRMA,
VPS13A, VPS37A, WDR17, WDR62, WFDC3, WFDC5, WNT5A, WSB2, XBP1, YJU2, YKT6, YWHAH, ZBTB7C, ZDHHC17, ZFAT, ZFYVE28, ZIC3, ZIM3, ZMYM3, ZNF169, ZNF177, ZNF181, ZNF248, ZNF268, ZNF383,
ZNF438, ZNF596, ZNF616, ZNF680, ZNF764, ZPBP, ZRANB2

Transcription factor: HOXC13 (homeobox C13)
